Organism: Bos taurus
Source: Gene Ontology annotations
Aspect: biological process
Evidence codes: IEA electronic annotation

Genes annotated directly: involved in, IEA (9):
- ABCC8 (ATP binding cassette subfamily C member 8)
- ABCC9 (ATP binding cassette subfamily C member 9)
- ITGAE (integrin subunit alpha E)
- P2RX1 (purinergic receptor P2X 1)
- P2RX2 (purinergic receptor P2X 2)
- P2RX3 (purinergic receptor P2X 3)
- P2RX4 (purinergic receptor P2X 4)
- P2RX6 (purinergic receptor P2X 6)
- P2RX7 (purinergic receptor P2X 7)

Further genes annotated to more specific terms (2):
P2RY11 TRPM4

GO term: response to ATP
Any process that results in a change in state or activity of a cell or an organism (in terms of movement, secretion, enzyme production, gene expression, etc.) as a result of an ATP (adenosine 5'-triphosphate) stimulus.
Identifier: GO:0033198
Synonyms: response to adenosine 5'-triphosphate; response to adenosine triphosphate
Parent terms: is a response to purine-containing compound; is a response to organophosphorus; is a response to oxygen-containing compound
Child terms with annotated genes: cellular response to ATP (3)
